negative regulation of Ras protein signal transduction
Xenopus tropicalis, Gene Ontology annotations

Any process that stops, prevents, or reduces the frequency, rate or extent of Ras protein signal transduction.

Identifier: GO:0046580
Synonyms: down regulation of Ras protein signal transduction; down-regulation of Ras protein signal transduction; downregulation of Ras protein signal transduction
Parent terms: is a regulation of Ras protein signal transduction; is a negative regulation of small GTPase mediated signal transduction
Regulates: negatively regulates Ras protein signal transduction
Aspect: biological process
Evidence codes: IBA biological aspect of ancestor; IEA electronic annotation

Genes annotated directly: acts upstream of or within, IEA (5):
rasa2, rasa3, rasa4, rasal1, syngap1

Genes annotated directly: involved in, IBA (6):
lztr1, spry1, spry2, spry3, spry4, stambp
